Organism: Homo sapiens
Source: Enrichr library CCLE Proteomics 2020
Set type: proteins with high abundance in a cell line or tissue by mass spectrometry
Resource: https://portals.broadinstitute.org/ccle

Genes (444):
RAB11FIP2, KHK, MCTS1, COMT, DHFR, CKM, NEK4, CEP20, PPM1D, NIT2, SIK3, LGALS4, KRCC1, MRPS18B, TSEN34, YTHDC2, PSMD4, LDHD, NEMF, SELENBP1, PPP1R1A, PRKRA, ZBTB7A, TOB2, SYNCRIP,
UBFD1, UBE2C, SRI, GC, CFAP298, COG7, ANKRD16, UGT1A1, LENG9, RPL14, FAM120B, BPNT2, KIF23, NUB1, NEBL, PTRH1, LYRM7, BIRC6, TRPM4, PRDM10, RCC1L, RPS14, DPEP1, MRPL17, XPNPEP3,
KDM5A, HEPHL1, SDHAF3, DSCC1, KIF4B, CARD14, OAF, GRSF1, TCL1B, WIPF2, PDZK1IP1, MAF1, ZNF503, ADAT3, TRMT112, HEPH, LTO1, ATP6AP2, DHRS4, FOXA1, CMPK1, FAAP20, F8, CTTNBP2, GPD1,
ADAT2, MAN1C1, USH1C, PCOLCE2, ZNF524, E2F4, HAAO, GORAB, AZGP1, XIRP1, BCL2L14, METAP1, C1orf198, STEEP1, PBLD, GART, CHAC2, GIPC2, CISD3, RPL30, DPM3, PNPO, APOM, GLOD4, SATB2,
KDM5D, LIMK2, MMACHC, OGN, NFKBIL1, RPL12, AGMAT, PADI3, PDCD2, PDCD2L, SNX22, METAP2, FAM89A, CNBP, BUD23, ZNG1A, RCAN1, GAL3ST1, KIAA0930, IGHD, ZBTB7B, CHMP2B, UBE2D4, ABRACL, DUSP23,
COA7, SOCS6, SCOC, NMNAT3, YBX2, CHTF18, ITM2A, CFD, BORA, AXIN1, DPH2, RAF1, RPL23, SMPDL3A, RPL11, RBMXL3, DENND4C, ARHGAP5, EXOC3, HOOK2, EOLA2, NCR3LG1, RPUSD3, SLC12A2, CPLX1,
PSMC6, SGF29, GGCT, GTF2B, LARP4, PDRG1, GABARAPL1, ACAA2, NUDT4, SSB, TTK, ISG20L2, POLR2F, MAOA, RPL17, CKMT2, SPON2, NUDT12, LAGE3, UBP1, SHROOM1, ASGR2, HOOK1, DHFR2, SASS6,
MAST2, RAVER2, UVSSA, COA3, GATA6, DHRS11, RTCA, TCEA3, PAPSS2, TOMM20, FOXM1, PSMG3, VWF, ATF1, CHAC1, CLRN3, C9, PUS1, MRPL50, EXOSC6, NAPG, ATXN2, LPIN3, L1RE1, TXNDC12,
RBMY1B, LIAT1, RBP4, KRT8, KIAA1191, MRPL30, TGIF1, SYAP1, PTER, DNAJB1, NCKIPSD, REPS1, CLCA4, DAZAP2, DNAH5, TPD52L1, APOBR, BOP, TSLIG3C, PRXL2B, STYXL2, SH3RF2, CYP51A1, MRPL51, RNASEH1,
CDX2, KIAA1671, CBR1, LRATD1, ZNF195, CCDC186, RPL38, MRPS16, C1orf122, SOX7, CASKIN2, PCBD1, PLEKHG4B, MAP7, ZNF711, SMIM19, GSDMB, ARMC7, SHTN1, HDHD3, RPS19, TRMT61B, ASNSD1, RFLNA, MAP7D2,
ZNF28, ANKRD35, CCDC126, ANKRD27, RPA2, AKAP11, PRC1, MRPL14, RUNX1T1, SETMAR, LSM4, ZNHIT6, PPIH, BSN, REEP2, CDC25C, NSF, TUBG1, GFPT1, GALM, TAB2, ATPAF1, SNRPA1, ASB13, DENND2A,
RASAL1, CALCOCO2, CEP55, QTRT1, ARID5B, EI24, BLOC1S1, TRIAP1, RANBP10, SH3BGRL2, SRSF6, BRD9, CES3, TTC38, LSR, EXOSC3, SULT1A3, TRMT13, CADPS, UBE2S, ATF5, CHCHD2, CLK3, SACK1D, ADGRE5,
MBIP, PRKAB1, RPS6KA1, CDC42EP4, NUDT6, GOLIM4, XYLB, GPA33, RBP2, CD46, ANKRA2, TUBB4B, ABHD14B, RTCB, KIF4A, ETNK1, ZNF703, FRY, UBR3, MPLKIP, ESCO2, SLX9, PTTG1, IGDCC4, RPL31,
OCRL, FYRD1, LONP2, CKS2, EIF4E, JAGN1, NFKBIB, NQO1, SELENOF, F9, CDC42EP5, TST, SDSL, NHSL1, TFDP1, NKIRAS2, LPCAT2, SYNJ1, PROSER1, NR2C2AP, SDF4, ELMO3, DNAAF10, ATE1, TPMT,
NPNT, SLIRP, DNAJA4, SHANK3, MTFR2, GGACT, FCGBP, RPS19BP1, IDH1, MTIF3, MZT2A, ANKS4B, MLEC, MTUS2, LRRC59, LATS1, ABHD11, PCMTD2, GTF2F2, LZTFL1, FOXA2, CDPF1, CENPQ, A1CF, TXN,
PRSS22, IFT74, ZBTB40, CHMP1B, TEPSIN, MTHFD2, NR3C2, KIF13A, SENP8, ERAL1, LMOD1, MRPS25, STING1, EEF1D, SMTN, ITPKC, MLKL, SPARCL1, FABP1, HINT3, TDRD1, MKRN2, ROCK2, TACC2, EMC6,
EEFSEC, BTAF1, CMBL, RLF, AKR1A1, STARD5, LGALS3, TRIM2, AVEN, PMM2, ASB9, HSPE1, DNAJA3, FAHD1, DECR2, DDAH1, VRK1, SUMO3, LHPP, ACTG1, RNF10, GTF2E2, SWSAP1, GMEB1, RACGAP1,
MCRIP2, TFCP2, NOS3, SRPK1, CSRP3, REEP6, PPIF, C8orf33, DUSP11, ATG5, FSBP, IDNK, DNPH1, MICALL2, GLCE, HNF1A, BOLA3, ZBTB25, MRM3

Set: CCK81 LARGE INTESTINE TenPx39
